heat sensitivity: decreased (part 5 of 5)
Saccharomyces cerevisiae S288C, Saccharomyces Genome Database phenotype annotations

Sensitivity to temperatures that are higher than optimal growth temperature.

Genes whose perturbation gives this phenotype, continued:
- TMC1: null, systematic mutation set, elevated temperature, ramp temperature from ambient to 30 deg C immediately, hold 1 min at 30 deg C, ramp temperature from PMID:21814286
- AGE1 (GTPase-activating protein AGE1): null, systematic mutation set, elevated temperature, ramp temperature from ambient to 30 deg C immediately, hold 1 min at 30 deg C, ramp temperature from PMID:21814286
- STM1: null, systematic mutation set, elevated temperature, ramp temperature from ambient to 30 deg C immediately, hold 1 min at 30 deg C, ramp temperature from PMID:21814286
- RRG7: null, systematic mutation set, elevated temperature, ramp temperature from ambient to 30 deg C immediately, hold 1 min at 30 deg C, ramp temperature from PMID:21814286
- MF(ALPHA)2: null, systematic mutation set, elevated temperature, ramp temperature from ambient to 30 deg C immediately, hold 1 min at 30 deg C, ramp temperature from PMID:21814286
- MPH1: null, systematic mutation set, elevated temperature, ramp temperature from ambient to 30 deg C immediately, hold 1 min at 30 deg C, ramp temperature from PMID:21814286
- TMA16: null, systematic mutation set, elevated temperature, ramp temperature from ambient to 30 deg C immediately, hold 1 min at 30 deg C, ramp temperature from PMID:21814286
- YKL131W: null, systematic mutation set, elevated temperature, ramp temperature from ambient to 30 deg C immediately, hold 1 min at 30 deg C, ramp temperature from PMID:21814286
- TIS11: null, systematic mutation set, elevated temperature, ramp temperature from ambient to 30 deg C immediately, hold 1 min at 30 deg C, ramp temperature from PMID:21814286
- DAS2 (putative uridine kinase DAS2): null, systematic mutation set, elevated temperature, ramp temperature from ambient to 30 deg C immediately, hold 1 min at 30 deg C, ramp temperature from PMID:21814286
- MNN14: null, systematic mutation set, elevated temperature, ramp temperature from ambient to 30 deg C immediately, hold 1 min at 30 deg C, ramp temperature from PMID:21814286
- ESL2: null, systematic mutation set, elevated temperature, ramp temperature from ambient to 30 deg C immediately, hold 1 min at 30 deg C, ramp temperature from PMID:21814286
- RPI1 (Rpi1p): overexpression, classical genetics PMID:1649384
- ASF2: null, systematic mutation set, elevated temperature, ramp temperature from ambient to 30 deg C immediately, hold 1 min at 30 deg C, ramp temperature from PMID:21814286
- REX4: null, systematic mutation set, elevated temperature, ramp temperature from ambient to 30 deg C immediately, hold 1 min at 30 deg C, ramp temperature from PMID:21814286
- DLD2: null, systematic mutation set, elevated temperature, ramp temperature from ambient to 30 deg C immediately, hold 1 min at 30 deg C, ramp temperature from PMID:21814286
- CMR2: null, systematic mutation set, elevated temperature, ramp temperature from ambient to 30 deg C immediately, hold 1 min at 30 deg C, ramp temperature from PMID:21814286
- SHP1: null, systematic mutation set, elevated temperature, ramp temperature from ambient to 30 deg C immediately, hold 1 min at 30 deg C, ramp temperature from PMID:21814286; reduction of function, systematic mutation set, elevated temperature (39°C) PMID:34663920
- COS1: null, systematic mutation set, elevated temperature, ramp temperature from ambient to 30 deg C immediately, hold 1 min at 30 deg C, ramp temperature from PMID:21814286
- MXR1: null, systematic mutation set, elevated temperature, ramp temperature from ambient to 30 deg C immediately, hold 1 min at 30 deg C, ramp temperature from PMID:21814286
- NOP6: null, systematic mutation set, elevated temperature, ramp temperature from ambient to 30 deg C immediately, hold 1 min at 30 deg C, ramp temperature from PMID:21814286
- SKI7: null, systematic mutation set, elevated temperature, ramp temperature from ambient to 30 deg C immediately, hold 1 min at 30 deg C, ramp temperature from PMID:21814286
- MIP1: null, systematic mutation set, elevated temperature, ramp temperature from ambient to 30 deg C immediately, hold 1 min at 30 deg C, ramp temperature from PMID:21814286
- CPA2: null, systematic mutation set, elevated temperature, ramp temperature from ambient to 30 deg C immediately, hold 1 min at 30 deg C, ramp temperature from PMID:21814286
- YFL063W: null, systematic mutation set, elevated temperature, ramp temperature from ambient to 30 deg C immediately, hold 1 min at 30 deg C, ramp temperature from PMID:21814286
- BEM1 (phosphatidylinositol-3-phosphate-binding protein BEM1): null, systematic mutation set, elevated temperature, ramp temperature from ambient to 30 deg C immediately, hold 1 min at 30 deg C, ramp temperature from PMID:21814286
- HPA3: null, systematic mutation set, elevated temperature, ramp temperature from ambient to 30 deg C immediately, hold 1 min at 30 deg C, ramp temperature from PMID:21814286
- PUT4: null, systematic mutation set, elevated temperature, ramp temperature from ambient to 30 deg C immediately, hold 1 min at 30 deg C, ramp temperature from PMID:21814286
- MSS18: null, systematic mutation set, elevated temperature, ramp temperature from ambient to 30 deg C immediately, hold 1 min at 30 deg C, ramp temperature from PMID:21814286
- BNI1: null, systematic mutation set, elevated temperature, ramp temperature from ambient to 30 deg C immediately, hold 1 min at 30 deg C, ramp temperature from PMID:21814286
- AGP1: null, systematic mutation set, elevated temperature, ramp temperature from ambient to 30 deg C immediately, hold 1 min at 30 deg C, ramp temperature from PMID:21814286
- TMA20: null, systematic mutation set, elevated temperature, ramp temperature from ambient to 30 deg C immediately, hold 1 min at 30 deg C, ramp temperature from PMID:21814286
- BDH2: null, systematic mutation set, elevated temperature, ramp temperature from ambient to 30 deg C immediately, hold 1 min at 30 deg C, ramp temperature from PMID:21814286
- RPL19A: null, systematic mutation set, elevated temperature, ramp temperature from ambient to 30 deg C immediately, hold 1 min at 30 deg C, ramp temperature from PMID:21814286
- YGL159W: null, systematic mutation set, elevated temperature, ramp temperature from ambient to 30 deg C immediately, hold 1 min at 30 deg C, ramp temperature from PMID:21814286
- YML012C-A: null, systematic mutation set, elevated temperature, ramp temperature from ambient to 30 deg C immediately, hold 1 min at 30 deg C, ramp temperature from PMID:21814286
- TDH3: null, systematic mutation set, elevated temperature, ramp temperature from ambient to 30 deg C immediately, hold 1 min at 30 deg C, ramp temperature from PMID:21814286
- HRD1 (E3 ubiquitin-protein ligase HRD1): null, systematic mutation set, elevated temperature, ramp temperature from ambient to 30 deg C immediately, hold 1 min at 30 deg C, ramp temperature from PMID:21814286
- RGS2 (GTPase-activating protein RGS2): overexpression, systematic mutation set, elevated temperature (39°C), abrogates toxicity PMID:27693355
- HCR1 (translation initiation factor eIF3 core subunit j): null, systematic mutation set, elevated temperature, ramp temperature from ambient to 30 deg C immediately, hold 1 min at 30 deg C, ramp temperature from PMID:21814286
- FZO1: overexpression, systematic mutation set, elevated temperature (39°C), abrogates toxicity PMID:27693355
- HSF1: activation, classical genetics, elevated temperature (38°C) PMID:10623534
- YKR032W: null, systematic mutation set, elevated temperature, ramp temperature from ambient to 30 deg C immediately, hold 1 min at 30 deg C, ramp temperature from PMID:21814286
- KTD1: null, systematic mutation set, elevated temperature, ramp temperature from ambient to 30 deg C immediately, hold 1 min at 30 deg C, ramp temperature from PMID:21814286
- EMC1: null, systematic mutation set, elevated temperature, ramp temperature from ambient to 30 deg C immediately, hold 1 min at 30 deg C, ramp temperature from PMID:21814286
- MYO2: overexpression, systematic mutation set, elevated temperature (39°C), abrogates toxicity PMID:27693355
- TVP38: null, systematic mutation set, elevated temperature, ramp temperature from ambient to 30 deg C immediately, hold 1 min at 30 deg C, ramp temperature from PMID:21814286
- AUA1: null, systematic mutation set, elevated temperature, ramp temperature from ambient to 30 deg C immediately, hold 1 min at 30 deg C, ramp temperature from PMID:21814286
- MBF1: null, systematic mutation set, elevated temperature, ramp temperature from ambient to 30 deg C immediately, hold 1 min at 30 deg C, ramp temperature from PMID:21814286
- BRP1: null, systematic mutation set, elevated temperature, ramp temperature from ambient to 30 deg C immediately, hold 1 min at 30 deg C, ramp temperature from PMID:21814286
- YGR201C (uncharacterized protein): null, systematic mutation set, elevated temperature, ramp temperature from ambient to 30 deg C immediately, hold 1 min at 30 deg C, ramp temperature from PMID:21814286
- FRE5 (putative ferric-chelate reductase): null, systematic mutation set, elevated temperature, ramp temperature from ambient to 30 deg C immediately, hold 1 min at 30 deg C, ramp temperature from PMID:21814286
- SPG5 (Spg5p): null, systematic mutation set, elevated temperature, ramp temperature from ambient to 30 deg C immediately, hold 1 min at 30 deg C, ramp temperature from PMID:21814286
- MET22: null, systematic mutation set, elevated temperature, ramp temperature from ambient to 30 deg C immediately, hold 1 min at 30 deg C, ramp temperature from PMID:21814286
- YCR102C: overexpression, classical genetics, restrictive temperature (42°C) PMID:31374572
- CIN5: null, systematic mutation set, elevated temperature, ramp temperature from ambient to 30 deg C immediately, hold 1 min at 30 deg C, ramp temperature from PMID:21814286
- RPS19A: null, systematic mutation set, elevated temperature, ramp temperature from ambient to 30 deg C immediately, hold 1 min at 30 deg C, ramp temperature from PMID:21814286
- BFA1: null, systematic mutation set, elevated temperature, ramp temperature from ambient to 30 deg C immediately, hold 1 min at 30 deg C, ramp temperature from PMID:21814286
- SMP1: overexpression, systematic mutation set, elevated temperature (39°C), abrogates toxicity PMID:27693355
- CYC2: null, systematic mutation set, elevated temperature, ramp temperature from ambient to 30 deg C immediately, hold 1 min at 30 deg C, ramp temperature from PMID:21814286
- MYO4: null, systematic mutation set, elevated temperature, ramp temperature from ambient to 30 deg C immediately, hold 1 min at 30 deg C, ramp temperature from PMID:21814286
- IRC8 (Irc8p): null, systematic mutation set, elevated temperature, ramp temperature from ambient to 30 deg C immediately, hold 1 min at 30 deg C, ramp temperature from PMID:21814286
- SNA4: null, systematic mutation set, elevated temperature, ramp temperature from ambient to 30 deg C immediately, hold 1 min at 30 deg C, ramp temperature from PMID:21814286
- POL32: null, systematic mutation set, elevated temperature, ramp temperature from ambient to 30 deg C immediately, hold 1 min at 30 deg C, ramp temperature from PMID:21814286
- TRM8: null, systematic mutation set, elevated temperature, ramp temperature from ambient to 30 deg C immediately, hold 1 min at 30 deg C, ramp temperature from PMID:21814286
- FUS3: null, systematic mutation set, elevated temperature, ramp temperature from ambient to 30 deg C immediately, hold 1 min at 30 deg C, ramp temperature from PMID:21814286
- PET111: null, systematic mutation set, elevated temperature, ramp temperature from ambient to 30 deg C immediately, hold 1 min at 30 deg C, ramp temperature from PMID:21814286
- UBC7: overexpression, classical genetics, elevated temperature (39°C) PMID:17090950; null, systematic mutation set, elevated temperature, ramp temperature from ambient to 30 deg C immediately, hold 1 min at 30 deg C, ramp temperature from PMID:21814286
- PET309 (Pet309p): null, systematic mutation set, elevated temperature, ramp temperature from ambient to 30 deg C immediately, hold 1 min at 30 deg C, ramp temperature from PMID:21814286
- NAS6: null, systematic mutation set, elevated temperature, ramp temperature from ambient to 30 deg C immediately, hold 1 min at 30 deg C, ramp temperature from PMID:21814286
- MIC26: null, systematic mutation set, elevated temperature, ramp temperature from ambient to 30 deg C immediately, hold 1 min at 30 deg C, ramp temperature from PMID:21814286
- ICP55: null, systematic mutation set, elevated temperature, ramp temperature from ambient to 30 deg C immediately, hold 1 min at 30 deg C, ramp temperature from PMID:21814286
- PHM7: null, systematic mutation set, elevated temperature, ramp temperature from ambient to 30 deg C immediately, hold 1 min at 30 deg C, ramp temperature from PMID:21814286
- RPL19B: null, systematic mutation set, elevated temperature, ramp temperature from ambient to 30 deg C immediately, hold 1 min at 30 deg C, ramp temperature from PMID:21814286
- MST27: null, systematic mutation set, elevated temperature, ramp temperature from ambient to 30 deg C immediately, hold 1 min at 30 deg C, ramp temperature from PMID:21814286
- HTL1: null, systematic mutation set, elevated temperature, ramp temperature from ambient to 30 deg C immediately, hold 1 min at 30 deg C, ramp temperature from PMID:21814286
- YOR365C: null, systematic mutation set, elevated temperature, ramp temperature from ambient to 30 deg C immediately, hold 1 min at 30 deg C, ramp temperature from PMID:21814286
- VHS3 (phosphopantothenoylcysteine decarboxylase complex subunit VHS3): null, systematic mutation set, elevated temperature, ramp temperature from ambient to 30 deg C immediately, hold 1 min at 30 deg C, ramp temperature from PMID:21814286
- GYP6: null, systematic mutation set, elevated temperature, ramp temperature from ambient to 30 deg C immediately, hold 1 min at 30 deg C, ramp temperature from PMID:21814286
- YJL070C: null, systematic mutation set, elevated temperature, ramp temperature from ambient to 30 deg C immediately, hold 1 min at 30 deg C, ramp temperature from PMID:21814286
- PRP18: null, systematic mutation set, elevated temperature, ramp temperature from ambient to 30 deg C immediately, hold 1 min at 30 deg C, ramp temperature from PMID:21814286
- YKL177W: null, systematic mutation set, elevated temperature, ramp temperature from ambient to 30 deg C immediately, hold 1 min at 30 deg C, ramp temperature from PMID:21814286
- YMR265C: null, systematic mutation set, elevated temperature, ramp temperature from ambient to 30 deg C immediately, hold 1 min at 30 deg C, ramp temperature from PMID:21814286
- YER137C (uncharacterized protein): null, systematic mutation set, elevated temperature, ramp temperature from ambient to 30 deg C immediately, hold 1 min at 30 deg C, ramp temperature from PMID:21814286
- YPQ1: null, systematic mutation set, elevated temperature, ramp temperature from ambient to 30 deg C immediately, hold 1 min at 30 deg C, ramp temperature from PMID:21814286
- ADH1: overexpression, classical genetics, elevated temperature (48°C) PMID:17975074
- HEM25: null, systematic mutation set, elevated temperature, ramp temperature from ambient to 30 deg C immediately, hold 1 min at 30 deg C, ramp temperature from PMID:21814286
- CMR1: null, systematic mutation set, elevated temperature, ramp temperature from ambient to 30 deg C immediately, hold 1 min at 30 deg C, ramp temperature from PMID:21814286
- SPS22: null, systematic mutation set, elevated temperature, ramp temperature from ambient to 30 deg C immediately, hold 1 min at 30 deg C, ramp temperature from PMID:21814286
- BOL3: null, systematic mutation set, elevated temperature, ramp temperature from ambient to 30 deg C immediately, hold 1 min at 30 deg C, ramp temperature from PMID:21814286
- YMR141C: overexpression, systematic mutation set, elevated temperature (39°C), abrogates toxicity PMID:27693355
- PSY1 (Dubious open reading frame; unlikely to encode a functional protein, based on available experimental and comparative sequence data; not conserved in closely related Saccharomyces species; 69% of ORF overlaps the uncharacterized ORF YKL075C): null, systematic mutation set, elevated temperature, ramp temperature from ambient to 30 deg C immediately, hold 1 min at 30 deg C, ramp temperature from PMID:21814286
- YOR024W: null, systematic mutation set, elevated temperature, ramp temperature from ambient to 30 deg C immediately, hold 1 min at 30 deg C, ramp temperature from PMID:21814286
- MRPL32: null, classical genetics, elevated temperature (40°C), increased relative growth at the elevated temperature of 40°C PMID:40076774
- YJU3 (acylglycerol lipase): null, systematic mutation set, elevated temperature, ramp temperature from ambient to 30 deg C immediately, hold 1 min at 30 deg C, ramp temperature from PMID:21814286
- ZUO1: null, systematic mutation set, elevated temperature, ramp temperature from ambient to 30 deg C immediately, hold 1 min at 30 deg C, ramp temperature from PMID:21814286
- DCS2: null, systematic mutation set, elevated temperature, ramp temperature from ambient to 30 deg C immediately, hold 1 min at 30 deg C, ramp temperature from PMID:21814286
- KGD4: null, systematic mutation set, elevated temperature, ramp temperature from ambient to 30 deg C immediately, hold 1 min at 30 deg C, ramp temperature from PMID:21814286
- YAT2: null, systematic mutation set, elevated temperature, ramp temperature from ambient to 30 deg C immediately, hold 1 min at 30 deg C, ramp temperature from PMID:21814286
- GSY2: null, systematic mutation set, elevated temperature, ramp temperature from ambient to 30 deg C immediately, hold 1 min at 30 deg C, ramp temperature from PMID:21814286
- RMD6: null, systematic mutation set, elevated temperature, ramp temperature from ambient to 30 deg C immediately, hold 1 min at 30 deg C, ramp temperature from PMID:21814286
- DGA1: null, systematic mutation set, elevated temperature, ramp temperature from ambient to 30 deg C immediately, hold 1 min at 30 deg C, ramp temperature from PMID:21814286
- DLD3 (D-lactate dehydrogenase): null, systematic mutation set, elevated temperature, ramp temperature from ambient to 30 deg C immediately, hold 1 min at 30 deg C, ramp temperature from PMID:21814286
- TPO5: null, systematic mutation set, elevated temperature, ramp temperature from ambient to 30 deg C immediately, hold 1 min at 30 deg C, ramp temperature from PMID:21814286
- SSF1: null, systematic mutation set, elevated temperature, ramp temperature from ambient to 30 deg C immediately, hold 1 min at 30 deg C, ramp temperature from PMID:21814286
- LDB17: null, systematic mutation set, elevated temperature, ramp temperature from ambient to 30 deg C immediately, hold 1 min at 30 deg C, ramp temperature from PMID:21814286
- RPS29A: null, systematic mutation set, elevated temperature, ramp temperature from ambient to 30 deg C immediately, hold 1 min at 30 deg C, ramp temperature from PMID:21814286
- EUC1: overexpression, classical genetics, elevated temperature (37°C), growth absent at 37 °C PMID:31015336
- ISW2: null, systematic mutation set, elevated temperature, ramp temperature from ambient to 30 deg C immediately, hold 1 min at 30 deg C, ramp temperature from PMID:21814286
- YBL062W: null, systematic mutation set, elevated temperature, ramp temperature from ambient to 30 deg C immediately, hold 1 min at 30 deg C, ramp temperature from PMID:21814286
- PRY3: null, systematic mutation set, elevated temperature, ramp temperature from ambient to 30 deg C immediately, hold 1 min at 30 deg C, ramp temperature from PMID:21814286
- YDL129W: null, systematic mutation set, elevated temperature, ramp temperature from ambient to 30 deg C immediately, hold 1 min at 30 deg C, ramp temperature from PMID:21814286
- MPC1: null, systematic mutation set, elevated temperature, ramp temperature from ambient to 30 deg C immediately, hold 1 min at 30 deg C, ramp temperature from PMID:21814286
- RAD7: null, systematic mutation set, elevated temperature, ramp temperature from ambient to 30 deg C immediately, hold 1 min at 30 deg C, ramp temperature from PMID:21814286
- SKY1: null, systematic mutation set, elevated temperature, ramp temperature from ambient to 30 deg C immediately, hold 1 min at 30 deg C, ramp temperature from PMID:21814286; reduction of function, systematic mutation set, elevated temperature (39°C) PMID:34663920
- LOH1 (Loh1p): null, systematic mutation set, elevated temperature, ramp temperature from ambient to 30 deg C immediately, hold 1 min at 30 deg C, ramp temperature from PMID:21814286
- POG1: null, classical genetics, elevated temperature (40°C), increased relative growth at the elevated temperature of 40°C, after a prior freeze-thaw with an inc PMID:40076774
- MOD5: null, systematic mutation set, elevated temperature, ramp temperature from ambient to 30 deg C immediately, hold 1 min at 30 deg C, ramp temperature from PMID:21814286
- MPA43: null, systematic mutation set, elevated temperature, ramp temperature from ambient to 30 deg C immediately, hold 1 min at 30 deg C, ramp temperature from PMID:21814286
- YFL019C: null, systematic mutation set, elevated temperature, ramp temperature from ambient to 30 deg C immediately, hold 1 min at 30 deg C, ramp temperature from PMID:21814286
- PGU1: null, systematic mutation set, elevated temperature, ramp temperature from ambient to 30 deg C immediately, hold 1 min at 30 deg C, ramp temperature from PMID:21814286
- UBC1: overexpression, classical genetics, elevated temperature (39°C) PMID:17090950
- CCH1: null, systematic mutation set, elevated temperature, ramp temperature from ambient to 30 deg C immediately, hold 1 min at 30 deg C, ramp temperature from PMID:21814286
- TEA1: null, systematic mutation set, elevated temperature, ramp temperature from ambient to 30 deg C immediately, hold 1 min at 30 deg C, ramp temperature from PMID:21814286
- KEL1 (Kel1p): null, systematic mutation set, elevated temperature, ramp temperature from ambient to 30 deg C immediately, hold 1 min at 30 deg C, ramp temperature from PMID:21814286
- BUD31: null, systematic mutation set, elevated temperature, ramp temperature from ambient to 30 deg C immediately, hold 1 min at 30 deg C, ramp temperature from PMID:21814286
- ALD4: null, systematic mutation set, elevated temperature, ramp temperature from ambient to 30 deg C immediately, hold 1 min at 30 deg C, ramp temperature from PMID:21814286
- STI1: null, systematic mutation set, elevated temperature, ramp temperature from ambient to 30 deg C immediately, hold 1 min at 30 deg C, ramp temperature from PMID:21814286
- CCW12: null, systematic mutation set, elevated temperature, ramp temperature from ambient to 30 deg C immediately, hold 1 min at 30 deg C, ramp temperature from PMID:21814286
- YOR342C: null, systematic mutation set, elevated temperature, ramp temperature from ambient to 30 deg C immediately, hold 1 min at 30 deg C, ramp temperature from PMID:21814286
- MUM3: null, systematic mutation set, elevated temperature, ramp temperature from ambient to 30 deg C immediately, hold 1 min at 30 deg C, ramp temperature from PMID:21814286
- ADI1: null, systematic mutation set, elevated temperature, ramp temperature from ambient to 30 deg C immediately, hold 1 min at 30 deg C, ramp temperature from PMID:21814286
- LDS1: null, systematic mutation set, elevated temperature, ramp temperature from ambient to 30 deg C immediately, hold 1 min at 30 deg C, ramp temperature from PMID:21814286
- KNS1: null, systematic mutation set, elevated temperature, ramp temperature from ambient to 30 deg C immediately, hold 1 min at 30 deg C, ramp temperature from PMID:21814286
- DIA1: null, systematic mutation set, elevated temperature, ramp temperature from ambient to 30 deg C immediately, hold 1 min at 30 deg C, ramp temperature from PMID:21814286
- ERP4: null, systematic mutation set, elevated temperature, ramp temperature from ambient to 30 deg C immediately, hold 1 min at 30 deg C, ramp temperature from PMID:21814286
- MEI4: null, systematic mutation set, elevated temperature, ramp temperature from ambient to 30 deg C immediately, hold 1 min at 30 deg C, ramp temperature from PMID:21814286
- GDH3: null, systematic mutation set, elevated temperature, ramp temperature from ambient to 30 deg C immediately, hold 1 min at 30 deg C, ramp temperature from PMID:21814286
- VPH2: overexpression, systematic mutation set, elevated temperature (39°C), abrogates toxicity PMID:27693355
- SEA4: null, systematic mutation set, elevated temperature, ramp temperature from ambient to 30 deg C immediately, hold 1 min at 30 deg C, ramp temperature from PMID:21814286
- BUG1: null, systematic mutation set, elevated temperature, ramp temperature from ambient to 30 deg C immediately, hold 1 min at 30 deg C, ramp temperature from PMID:21814286
- YCR001W: null, systematic mutation set, elevated temperature, ramp temperature from ambient to 30 deg C immediately, hold 1 min at 30 deg C, ramp temperature from PMID:21814286
- CDC40: null, systematic mutation set, elevated temperature, ramp temperature from ambient to 30 deg C immediately, hold 1 min at 30 deg C, ramp temperature from PMID:21814286
- SSK22: overexpression, systematic mutation set, elevated temperature (39°C), abrogates toxicity PMID:27693355
- BUD22: null, systematic mutation set, elevated temperature, ramp temperature from ambient to 30 deg C immediately, hold 1 min at 30 deg C, ramp temperature from PMID:21814286
- GIP2: null, systematic mutation set, elevated temperature, ramp temperature from ambient to 30 deg C immediately, hold 1 min at 30 deg C, ramp temperature from PMID:21814286
- AIM34: null, systematic mutation set, elevated temperature, ramp temperature from ambient to 30 deg C immediately, hold 1 min at 30 deg C, ramp temperature from PMID:21814286
- FIT2: null, systematic mutation set, elevated temperature, ramp temperature from ambient to 30 deg C immediately, hold 1 min at 30 deg C, ramp temperature from PMID:21814286
- TOF1: null, systematic mutation set, elevated temperature, ramp temperature from ambient to 30 deg C immediately, hold 1 min at 30 deg C, ramp temperature from PMID:21814286
- MKS1: null, systematic mutation set, elevated temperature, ramp temperature from ambient to 30 deg C immediately, hold 1 min at 30 deg C, ramp temperature from PMID:21814286
- BDH1: null, systematic mutation set, elevated temperature, ramp temperature from ambient to 30 deg C immediately, hold 1 min at 30 deg C, ramp temperature from PMID:21814286
- DGK1: null, systematic mutation set, elevated temperature, ramp temperature from ambient to 30 deg C immediately, hold 1 min at 30 deg C, ramp temperature from PMID:21814286
- AIM2: null, systematic mutation set, elevated temperature, ramp temperature from ambient to 30 deg C immediately, hold 1 min at 30 deg C, ramp temperature from PMID:21814286
- RCK1: null, systematic mutation set, elevated temperature, ramp temperature from ambient to 30 deg C immediately, hold 1 min at 30 deg C, ramp temperature from PMID:21814286
- RPS22B: null, systematic mutation set, elevated temperature, ramp temperature from ambient to 30 deg C immediately, hold 1 min at 30 deg C, ramp temperature from PMID:21814286
- CAF120 (Caf120p): null, systematic mutation set, elevated temperature, ramp temperature from ambient to 30 deg C immediately, hold 1 min at 30 deg C, ramp temperature from PMID:21814286
- GIS4: null, systematic mutation set, elevated temperature, ramp temperature from ambient to 30 deg C immediately, hold 1 min at 30 deg C, ramp temperature from PMID:21814286
- CDC34: overexpression, classical genetics, elevated temperature (39°C) PMID:17090950
- UIP3: null, systematic mutation set, elevated temperature, ramp temperature from ambient to 30 deg C immediately, hold 1 min at 30 deg C, ramp temperature from PMID:21814286
- ECM4: null, systematic mutation set, elevated temperature, ramp temperature from ambient to 30 deg C immediately, hold 1 min at 30 deg C, ramp temperature from PMID:21814286
- ARX1: null, systematic mutation set, elevated temperature, ramp temperature from ambient to 30 deg C immediately, hold 1 min at 30 deg C, ramp temperature from PMID:21814286
- CYT1: null, systematic mutation set, elevated temperature, ramp temperature from ambient to 30 deg C immediately, hold 1 min at 30 deg C, ramp temperature from PMID:21814286
- PEX35: null, systematic mutation set, elevated temperature, ramp temperature from ambient to 30 deg C immediately, hold 1 min at 30 deg C, ramp temperature from PMID:21814286
- APL6: null, systematic mutation set, elevated temperature, ramp temperature from ambient to 30 deg C immediately, hold 1 min at 30 deg C, ramp temperature from PMID:21814286
- UGX2: null, systematic mutation set, elevated temperature, ramp temperature from ambient to 30 deg C immediately, hold 1 min at 30 deg C, ramp temperature from PMID:21814286
- DAL81: null, systematic mutation set, elevated temperature, ramp temperature from ambient to 30 deg C immediately, hold 1 min at 30 deg C, ramp temperature from PMID:21814286
- YKR075C: null, systematic mutation set, elevated temperature, ramp temperature from ambient to 30 deg C immediately, hold 1 min at 30 deg C, ramp temperature from PMID:21814286
- RPL40B: null, systematic mutation set, elevated temperature, ramp temperature from ambient to 30 deg C immediately, hold 1 min at 30 deg C, ramp temperature from PMID:21814286
- CHZ1 (Chz1p): null, systematic mutation set, elevated temperature, ramp temperature from ambient to 30 deg C immediately, hold 1 min at 30 deg C, ramp temperature from PMID:21814286
- STB6: null, systematic mutation set, elevated temperature, ramp temperature from ambient to 30 deg C immediately, hold 1 min at 30 deg C, ramp temperature from PMID:21814286
